Organism: Homo sapiens
Source: Enrichr library DisGeNET
Set type: genes associated with a disease
Resource: https://www.disgenet.org

Genes (9):
- NR5A1 (nuclear receptor subfamily 5 group A member 1)
- SOX9 (SRY-box transcription factor 9)
- FOXL2 (forkhead box L2)
- NR0B1 (nuclear receptor subfamily 0 group B member 1)
- SOX3 (SRY-box transcription factor 3)
- RSPO1 (R-spondin 1)
- AR (androgen receptor)
- SOX10 (SRY-box transcription factor 10)
- SRY (sex determining region Y)

Gene set: 46, XX Testicular Disorders of Sex Development
